maturation of 5.8S rRNA from tricistronic rRNA transcript (SSU-rRNA, 5.8S rRNA, LSU-rRNA) (GO:0000466)
Caenorhabditis elegans, WormEnrichr library Coexpression Predicted GO Biological Process 2018

Set type: genes predicted for the term from their co-expression with genes already linked to it

Genes (59):
- bud-31 (Protein BUD31 homolog)
- csn-5 (COP9 signalosome complex subunit 5)
- H35B03.2 (Ribonuclease P protein subunit p30)
- rde-4 (DRBM domain-containing protein)
- gfl-1 (YEATS domain-containing protein)
- JC8.4 (CMP/dCMP-type deaminase domain-containing protein)
- metl-1 (tRNA (guanine-N(7)-)-methyltransferase)
- cyn-9 (Peptidyl-prolyl cis-trans isomerase 9)
- pmlr-1 (FHA domain-containing protein)
- ZC434.4 (Ribosomal RNA-processing protein 7 homolog)
- pole-4 (Transcription factor CBF/NF-Y/archaeal histone domain-containing protein)
- inx-22 (Innexin)
- dxbp-1 (DNA/RNA-binding protein Kin17 WH-like domain-containing protein)
- lsm-4 (putative U6 snRNA-associated Sm-like protein LSm4)
- ssup-72 (RNA polymerase II subunit A C-terminal domain phosphatase ssup-72)
- vps-2 (Charged multivesicular body protein 2a)
- F29A7.6 (Protein F29A7.6)
- prp-18 (Pre-mRNA-splicing factor 18)
- tbcc-1 (C-CAP/cofactor C-like domain-containing protein)
- csc-1 (Chromosome segregation and cytokinesis defective protein 1)
- F53E10.6 (RRP15-like protein)
- tipn-1 (Protein TIPIN homolog)
- taf-6.1 (TAF (TBP-associated transcription factor) family;TAF6 C-terminal HEAT repeat domain-containing protein;Transcription initiation factor TFIID subunit 6)
- tac-1 (Transforming acid coiled-coil-containing protein 1)
- shq-1 (Protein SHQ1 homolog)
- mrpl-20 (Mitochondrial Ribosomal Protein, Large)
- lsm-5 (U6 snRNA-associated Sm-like protein LSm5)
- com-1 (DNA endonuclease activator Ctp1 C-terminal domain-containing protein)
- ari-1.4 (Ariadne domain-containing protein;RBR-type E3 ubiquitin transferase)
- apc-10 (Anaphase-promoting complex subunit 10)
- T09F3.5 (RNase H type-1 domain-containing protein)
- C49H3.4 (Sm domain-containing protein)
- B0336.13 (Transcription initiation factor IIA small chain homolog)
- mals-1 (Mitochondrial Assembly of ribosomal Large Subunit)
- lsm-1 (U6 snRNA-associated Sm-like protein LSm1)
- cup-2 (Derlin-1)
- spr-2 (Suppressor of presenilin-2)
- idi-1 (isopentenyl-diphosphate Delta-isomerase)
- Y49F6B.9 (RBR-type E3 ubiquitin transferase)
- lin-52 (Protein lin-52)
- F35H10.5 (Centromere protein X)
- crn-1 (Flap endonuclease 1)
- psf-2 (putative DNA replication complex GINS protein PSF2)
- snr-5 (putative small nuclear ribonucleoprotein F)
- C47G2.3 (Mitochondrial import inner membrane translocase subunit tim-22)
- cpf-2 (RRM domain-containing protein)
- taf-13 (Transcription initiation factor TFIID subunit 13)
- agt-1 (Methylated-DNA--protein-cysteine methyltransferase)
- rsp-5 (putative splicing factor, arginine/serine-rich 5)
- lmtr-2 (Ragulator complex protein LAMTOR2 homolog)
- popl-4 (Ribonuclease P protein subunit p29)
- pro-1 (Pre-rRNA-processing protein pro-1)
- rnf-113 (putative E3 ubiquitin-protein ligase rnf113)
- mxl-2 (Max-like protein homolog 2)
- cyn-10 (Peptidyl-prolyl cis-trans isomerase 10)
- fem-3 (Sex-determination protein fem-3)
- wbp-11 (WW domain-binding protein wbp-11)
- rpc-25 (DNA-directed RNA polymerase III subunit RPC8)
- exo-3 (DNA-(apurinic or apyrimidinic site) endonuclease;exodeoxyribonuclease III)
